# MP:0009230 abnormal sperm head morphology

Organism: Mus musculus
Source: Enrichr library MGI Mammalian Phenotype 2017
Set type: genes associated with a phenotype

Genes (34):
- Ahr (aryl-hydrocarbon receptor)
- Aurkc (aurora kinase C)
- Baz1a (bromodomain adjacent to zinc finger domain 1A)
- Brwd1 (bromodomain and WD repeat domain containing 1)
- Bscl2 (BSCL2 lipid droplet biogenesis associated, seipin)
- Camk4 (calcium/calmodulin-dependent protein kinase IV)
- Ccdc42 (coiled-coil domain containing 42)
- Cd59a (CD59a antigen)
- Cdk16 (cyclin dependent kinase 16)
- Clip1 (CAP-GLY domain containing linker protein 1)
- Cnot7 (CCR4-NOT transcription complex, subunit 7)
- Csnk2a2 (casein kinase 2, alpha prime polypeptide)
- Egr4 (early growth response 4)
- Elovl2 (ELOVL fatty acid elongase 2)
- Fhl5 (four and a half LIM domains 5)
- Fshr (follicle stimulating hormone receptor)
- Gmcl1 (germ cell-less, spermatogenesis associated 1)
- Gpx4 (glutathione peroxidase 4)
- Meig1 (meiosis expressed gene 1)
- Nectin2 (nectin cell adhesion molecule 2)
- Oca2 (oculocutaneous albinism II)
- Osbp2 (oxysterol binding protein 2)
- Parp11 (poly (ADP-ribose) polymerase family, member 11)
- Pms2 (PMS1 homolog2, mismatch repair system component)
- Ppp1cc (protein phosphatase 1 catalytic subunit gamma)
- Prnd (prion like protein doppel)
- Prss21 (serine protease 21)
- Qki (quaking, KH domain containing RNA binding)
- Rapgef6 (Rap guanine nucleotide exchange factor (GEF) 6)
- Slc72a1 (solute carrier family 71 member 1)
- TCTE3
- Tnp2 (transition protein 2)
- Ube2b (ubiquitin-conjugating enzyme E2B)
- Zfp42 (zinc finger protein 42)
